Organism: Homo sapiens
Source: ChEA3, ARCHS4 co-expression library
Content: the 300 genes whose expression follows the factor's most closely across public RNA-seq samples

Co-expressed genes (300):
AMER2, ZNF439, MAP1B, SOX4, POGZ, CSNK1A1, TBL1XR1, SRSF6, CEP95, OAZ1, AEBP2, SOX11, FRMD5, ZNF532, IFT88, DPYSL2, ZNF91, ZNF286B, CCDC57, TULP4, TTC3, PPP1CB, MYT1L, GPR12, CCNL2,
ARPC1B, TUBA1A, PFN1, NUDT3, SAR1A, ANKRD10, RINT1, NREP, MARCHF6, TP53BP1, FOXG1, RUNX1T1, HNRNPH1, NKTR, WDR1, CAPZB, ENAH, SANBR, RANBP17, MORF4L1, TOX3, PDS5B, REV3L, CROCCP3, ZNF621,
FAM234B, ETNK1, ARGLU1, DAAM1, IGDCC4, RAD52, TAGLN2, FDPSP4, ZNF286A, WDR19, ARL17B, ZNF662, TUT4, ARID1B, GTF2IRD1, MLLT11, EFHD2, ZNF518A, TAS2R4, NHSL1, ADNP, TIAM2, CDC42BPA, PRELID1, TBC1D24,
TPM3, TUBGCP5, BRD8, TIA1, RAB5C, ZC2HC1A, KLF2P3, CACUL1, CEP170P1, NINL, FNBP1L, ZNF738, ZNF280C, TSPYL1, PAK5, ANKRD36, GPR137C, SZRD1, EFCAB6, AKAP9, NFIB, PTPRD, TIAL1, TXNDC9, TMBIM1,
APBB2, STMN1, TCF4, CCDC171, ZNF117, HEATR4, USP49, FAM117B, TRMT9B, RAB1B, ZNF785, EPM2AIP1, PGAP1, LRRC49, SBNO1, TSC1, DCUN1D4, CFL1, CHD7, MYL12A, SHANK2, SLC4A8, ZBTB8B, NXNL2, ARID2,
ARSG, IPO5P1, N4BP2L2, FAM171B, PCDHA10, ZC4H2, ZNF500, NPHP3, USP22, LHFPL5, PTBP2, CD53, OTUD3, MDM4, PTK2, PLEKHA5, TWF2, EHD1, PACSIN2, MARCKS, ZBTB8A, ZNF667, ANKRD46, KIAA0408, ZNF850,
ST8SIA2, GRIK2, PPP1CA, LUC7L3, FAM227A, RUFY2, TOR1AIP2, TRA2A, ZNF814, CPT1C, PCMTD2, TMEM33, ZNF566, CHRNA7, CCDC38, EMP3, INSL6, ZFP14, ZNF37A, ZFP82, HLA-A, KIDINS220, GRM6, CATSPERG, MAGED4B,
CSRP2, LCP1, CDH13, LCLAT1, CYBA, SFXN2, ZNF233, DYNAP, MPPED2, R3HDM2, CRMP1, VASP, ZNF43, FBXL20, MNAT1, ZNF385C, SRGAP2C, RHOG, LAPTM5, ACVR2A, CNTNAP2, OSTF1, PPIF, MGA, ST6GAL2,
HPS4, CBX5, MMS22L, SYNJ2BP, FERMT3, SNX27, ZNF793, RBM6, FAM76A, ZNG1E, ELF4, ABI2, CEP89, SLC44A5, TYW5, CMTM6, ZNF124, ANKRD36B, NPIPA1, SLX4, ZNF587, NPIPA8, KCTD19, RNFT2, TFAP4,
SQOR, ZNF605, RPS6KA1, CCDC177, STX11, NFIA, SRSF11, SCAMP2, MOK, SPIRE2, ZKSCAN1, PLBD1, TIGD1, CASP2, ZNF99, MORF4L2, CXADR, ZNF252P, MSN, CEP170, ZNF83, HCAR1, CLIC1, ZNF674, GPX1,
SPATA6L, CHD9, AURKAIP1, RGPD5, GRK6, WNK3, ZNF300, BNIP3P28, C2orf92, ZNF610, ANXA11, MTPN, HCLS1, LRIG2, FGF9, DCX, ZNF486, NF1, SAMD5, BRWD1, CCDC27, TNRC6B, TLN1, PSMB10, ELAVL4,
DCAF16, ZRANB2, NCF2, IFT81, LCN15, BAG4, MAP6, B2M, PNMA8A, EIF5A, TALDO1, SREK1, RBFOX2, NCOA4, LRRTM4, PINLYP, CTSS, ZNF74, ICA1L, STXBP2, YPEL1, FGF12, PAX6, ELOVL1, HERC2P9

Transcription factor: ZNF251 (zinc finger protein 251)
